Organism: Rattus norvegicus
Source: Rat Genome Database disease ontology annotations
Evidence codes: ISO sequence orthology

Genes annotated directly (1):
- Wipf1 (WAS/WASL interacting protein family, member 1): ISO from OMIM; ISO from ClinVar PMID:22231303

Disease: Wiskott-Aldrich Syndrome 2
Identifier: DOID:9004016
Synonyms: WAS2
Parent terms: is a Wiskott-Aldrich syndrome
